Relations of Homo sapiens GSK3A in MSigDB transcription factor motif sets, through Pathway Commons

GSK3A has its expression controlled by FOXM1; PAX4; STAT1; STAT5A; STAT5B.